# Abnormal Sebaceous Lipid Secretion MP:0002992

Organism: Mus musculus
Source: Enrichr library MGI Mammalian Phenotype Level 4 2024
Set type: genes associated with a phenotype
Resource: http://www.informatics.jax.org/

Genes (9):
- Cers4 (ceramide synthase 4)
- Krt10 (keratin 10)
- Cidea (cell death-inducing DNA fragmentation factor, alpha subunit-like effector A)
- Gk5 (glycerol kinase 5)
- Mc5r (melanocortin 5 receptor)
- Acer1 (alkaline ceramidase 1)
- Scd1 (stearoyl-Coenzyme A desaturase 1)
- Elovl3 (ELOVL fatty acid elongase 3)
- Fa2h (fatty acid 2-hydroxylase)
